ZNF286A (Homo sapiens): relations recorded in MSigDB transcription factor motif sets

ZNF286A has its expression controlled by FOXO4; LEF1; NRF1.